Compounds and their targets, Probes & Drugs
Organism: Homo sapiens

PD233654: KMT2A (biochemical pActivity 4.3)
WAY-340213: KMT2A (biochemical pActivity 4.3); LMNA (biochemical pActivity 4.45); ALDH1A1 (biochemical pActivity 5.0)
PD226608: KMT2A (biochemical pActivity 4.3); MEN1 (biochemical pActivity 4.55)
perfluorodecalin: KMT2A (biochemical pActivity 4.3); MEN1 (biochemical pActivity 4.9)
PD230423: KMT2A (biochemical pActivity 4.35)
PD229988: KMT2A (biochemical pActivity 4.35); AMPC (biochemical pActivity 4.3); RORC (biochemical pActivity 6.35)
PD014245: KMT2A (biochemical pActivity 4.35); MEN1 (biochemical pActivity 4.35); TSHR (biochemical pActivity 5.2)
PD226592: KMT2A (biochemical pActivity 4.35); POLB (biochemical pActivity 4.0); FFP (biochemical pActivity 4.05)
WAY-625668: KMT2A (biochemical pActivity 4.35); RORC (biochemical pActivity 5.25)
PD232787: KMT2A (biochemical pActivity 4.4); FTL (biochemical pActivity 4.6); ALDH1A1 (biochemical pActivity 4.7)
Virstatin: KMT2A (biochemical pActivity 4.4); MEN1 (biochemical pActivity 4.4)
DINSED: KMT2A (biochemical pActivity 4.4); MEN1 (biochemical pActivity 4.4)
Carbaprostacyclin: KMT2A (biochemical pActivity 4.4); MEN1 (biochemical pActivity 4.4)
THROMBOXANE B2: KMT2A (biochemical pActivity 4.4); MEN1 (biochemical pActivity 4.4)
N-Acetylglycyl-D-glutamic acid: KMT2A (biochemical pActivity 4.4); MEN1 (biochemical pActivity 4.4)
D-histidine: KMT2A (biochemical pActivity 4.4); MEN1 (biochemical pActivity 4.4)
ginkgolide A: KMT2A (biochemical pActivity 4.4); MEN1 (biochemical pActivity 4.4)
D-Tyrosine: KMT2A (biochemical pActivity 4.4); MEN1 (biochemical pActivity 4.4)
PD063854: KMT2A (biochemical pActivity 4.4); MEN1 (biochemical pActivity 4.4)
N-Methyllidocaine iodide: KMT2A (biochemical pActivity 4.4); MEN1 (biochemical pActivity 4.4)
IEM 1460: KMT2A (biochemical pActivity 4.4); MEN1 (biochemical pActivity 4.4)
WAY-322840: KMT2A (biochemical pActivity 4.4); MEN1 (biochemical pActivity 4.4)
WAY-601761: KMT2A (biochemical pActivity 4.4); MEN1 (biochemical pActivity 4.4)
WAY-335437: KMT2A (biochemical pActivity 4.4); MEN1 (biochemical pActivity 4.4)
WAY-624115: KMT2A (biochemical pActivity 4.4); MEN1 (biochemical pActivity 4.4)
WAY-353414: KMT2A (biochemical pActivity 4.4); MEN1 (biochemical pActivity 4.4)
WAY-303349: KMT2A (biochemical pActivity 4.4); MEN1 (biochemical pActivity 4.4)
CL-409822: KMT2A (biochemical pActivity 4.4); MEN1 (biochemical pActivity 4.4)
WAY-312683: KMT2A (biochemical pActivity 4.4); MEN1 (biochemical pActivity 4.4)
WAY-658542: KMT2A (biochemical pActivity 4.4); MEN1 (biochemical pActivity 4.4)
Syringetin-3-O-glucoside: KMT2A (biochemical pActivity 4.4); MEN1 (biochemical pActivity 4.4)
OPINIAZIDE: KMT2A (biochemical pActivity 4.4); MEN1 (biochemical pActivity 4.4)
PD226387: KMT2A (biochemical pActivity 4.4); MEN1 (biochemical pActivity 4.4)
PD228601: KMT2A (biochemical pActivity 4.4); MEN1 (biochemical pActivity 4.4)
PD228705: KMT2A (biochemical pActivity 4.4); MEN1 (biochemical pActivity 4.4)
PD229011: KMT2A (biochemical pActivity 4.4); MEN1 (biochemical pActivity 4.4)
PD231554: KMT2A (biochemical pActivity 4.4); MEN1 (biochemical pActivity 4.4)
PD232450: KMT2A (biochemical pActivity 4.4); MEN1 (biochemical pActivity 4.4)
PD232715: KMT2A (biochemical pActivity 4.4); MEN1 (biochemical pActivity 4.4)
PD233658: KMT2A (biochemical pActivity 4.4); MEN1 (biochemical pActivity 4.4); ADRB2 (biochemical pActivity 7.22)
